microRNA set: Scn2a
Species: Mus musculus
Database: miEAA, miRTarBase mature

microRNAs (20):
mmu-miR-466e-5p, mmu-miR-1197-3p, mmu-miR-466d-3p, mmu-miR-1187, mmu-miR-466e-3p, mmu-miR-466l-5p, mmu-miR-466i-5p, mmu-miR-466n-3p, mmu-miR-467g, mmu-miR-466f-3p, mmu-miR-466k, mmu-miR-466a-3p, mmu-miR-669f-3p, mmu-miR-297b-3p, mmu-miR-466p-5p, mmu-miR-669m-3p, mmu-miR-466a-5p, mmu-miR-467f, mmu-miR-883b-5p, mmu-miR-466d-5p
